GO term: frizzled binding
Species: Danio rerio
Database: Gene Ontology annotations
Description: Binding to a frizzled (fz) receptor.
Identifier: GO:0005109
Synonyms: fz binding
Parent terms: is a G protein-coupled receptor binding
Aspect: molecular function
Evidence codes: IBA biological aspect of ancestor; IEA electronic annotation

Genes annotated directly (1):
- ndp (norrin cystine knot growth factor NDP): enables, IEA

Genes annotated directly: enables, IBA (20):
dvl1a, dvl1b, dvl3a, dvl3b, rnf43, rspo3, wnt1, wnt10a, wnt10b, wnt11f2, wnt16, wnt2, wnt4, wnt5b, wnt6a, wnt6b, wnt7ab, wnt7ba, wnt8a, znrf3
